autophagosome membrane
Aspergillus nidulans FGSC A4, Gene Ontology annotations

The lipid bilayer surrounding an autophagosome, a double-membrane-bounded vesicle in which endogenous cellular material is sequestered.

Identifier: GO:0000421
Synonyms: autophagic vacuole membrane
Parent terms: is a vacuolar membrane; part of autophagosome
Aspect: cellular component
Evidence codes: IBA biological aspect of ancestor; IEA electronic annotation

Genes annotated directly (4):
- ANIA_08488 (palmitoyltransferase YKT6): is active in, IBA; IEA
- atg1 (serine/threonine protein kinase ATG1): located in, IEA
- atg12: is active in, IBA
- atg8: is active in, IBA | located in, IEA
